Organism: Homo sapiens
Source: Enrichr library Virus-Host PPI P-HIPSTer 2020
Set type: human proteins that interact, or are predicted to interact, with a virus or viral protein
Resource: http://phipster.org/

Genes (60):
CD79B, IGSF9, CA13, CD7, MAG, JAM3, HEPACAM, CD244, CA4, IGSF6, CA5A, CD101, CA2, PEX3, MXRA8, FN1, CA14, TRGV3, PILRA, CA6, PILRB, Q6P2N6, CA1, CA11, YWHAB,
MPZL1, FLT4, MPZL3, YWHAH, CTLA4, CA10, YWHAG, SIRPB2, CA7, MPZ, GRB2, YWHAZ, YWHAQ, PDCD1, CD8A, IGSF3, HAPLN1, TREM2, CD4, CA8, YWHAE, CD8B, GPA33, SIRPB1, VSTM2B,
THY1, CA5B, ICOS, SIRPA, JAML, SCN2B, NPTN, CA12, VPREB3, CD96

Gene list: Variola virus hypothetical protein (gene: F8L)
